Organism: Homo sapiens
Source: miEAA, miRPathDB GO Molecular function mature

microRNAs (9):
- hsa-miR-509-3-5p
- hsa-miR-33a-5p
- hsa-miR-199b-5p
- hsa-miR-203a-3p
- hsa-miR-126-3p
- hsa-miR-135a-5p
- hsa-miR-200b-3p
- hsa-miR-200c-3p
- hsa-miR-429

microRNA set: SH2 domain binding
